GO term: positive regulation of sperm capacitation
Species: Mus musculus
Database: Gene Ontology annotations
Description: Any process that activates or increases the frequency, rate or extent of sperm capacitation.
Identifier: GO:1902492
Synonyms: up regulation of sperm capacitation; up-regulation of sperm capacitation; upregulation of sperm capacitation
Parent terms: is a positive regulation of multicellular organismal process; is a regulation of sperm capacitation; is a positive regulation of cell maturation; is a positive regulation of reproductive process
Regulates: positively regulates sperm capacitation
Aspect: biological process
Evidence codes: IMP mutant phenotype

Genes annotated directly (2):
- Adam7 (a disintegrin and metallopeptidase domain 7): involved in, IMP PMID:26246218
- Tmprss12 (transmembrane (C-terminal) protease, serine 12): involved in, IMP PMID:35547804
